Set: Cataract
Species: Homo sapiens
Database: Harmonizome dataset DISEASES Text-mining Gene-Disease Association Evidence Scores 2025
Description: Partial or complete opacity of the crystalline lens of one or both eyes that decreases visual acuity and eventually results in blindness. Some cataracts appear in infancy or in childhood, but most develop in older individuals. (Sternberg Diagnostic Surgical Pathology, 3rd ed.). Partial or complete opacity of the crystalline lens of one or both eyes that decreases visual acuity and eventually results in blindness. Some cataracts appear in infancy or in childhood, but most develop in older individuals. (Sternberg Diagnostic Surgical Pathology, 3rd ed.)|Partial or complete opacity on or in the lens or capsule of one or both eyes, impairing vision or causing blindness. The many kinds of cataract are classified by their morphology (size, shape, location) or etiology (cause and time of occurrence). (Dorland, 27th ed) (Experimental Factor Ontology, EFO_0001059)
Set type: disease
Association: gene-disease associations from automated text-mining of biomedical literature
Measurement: association by text-mining

Genes (1961):
AKR1B1, OCRL, PAX6, DMPK, CRYGS, INS, GJA8, IL6, CNBP, RPE65, CRYAA, WRN, ABHD12, TNF, ALB, FOXE3, MYOC, GJA3, IL1B, RHO, MBNL1, CRYBB2, TGFB1, MYH9, CRYGD,
RAB3GAP1, MIP, LOXL1, CRYBB1, SORD, ARMS2, BEST1, CCL2, SIL1, TGFB2, MBNL2, GALK1, BFSP2, CXCL8, CFH, ABCA4, BFSP1, OPA3, CRYAB, AGK, PITX3, RPGR, PITX2, ACE, RECQL4,
CELF1, IFNG, GPX3, EPG5, FOXC1, GPX7, MBNL3, GPX2, GPX5, RAB3GAP2, IL10, GPX6, GPX8, ICAM1, SIX5, CRP, PEX7, CLCN1, TBC1D20, FN1, IL1A, CRYBA1, AKT1, CKM, CKMT2,
CKMT1B, NF2, CKB, GALT, COL4A1, FBN1, INPP5B, IGF1, TP53, WFS1, CD4, GAPDH, PGF, FGF2, RBP3, CRYBA4, MMP9, VSX2, FYCO1, CYP27A1, EBP, MTOR, NR2E3, ACTB, SIRT1,
CASP3, CRYGC, SLC4A11, COL2A1, IL17A, CTDP1, IL4, OPN4, USH2A, CRYBB3, GNPAT, TDRD7, SIX6, DNAH8, IL2, CEP290, OTX2, APOE, PXDN, COL11A1, VEGFB, RLBP1, ERCC6, MAF, IL5,
PRPH2, APP, CRX, PTH, ELN, BDNF, CRYGB, INPP5K, CYP1B1, HMOX1, CYCS, BCL2, EYS, PDE6B, NGF, CNTF, PXDNL, TULP1, LTBP2, EGF, GPT, NFKB1, SLC4A4, RDH12, NFE2L2,
AGPS, LSS, AIPL1, IL13, RAB18, GSR, JUN, CD8A, POU4F1, ERCC8, COL18A1, VSX1, COL4A5, PRSS56, RPGRIP1, CLCN5, PIK3CG, PLAT, SMAD9, SOD1, PIK3CA, CNGB3, CXCL10, B3GLCT, PIK3CD,
PIK3CB, HSPB1, HSF4, CDS1, GJA1, MMP2, TXN, TJP1, MYH14, PPARG, HIF1A, HMGCR, FTL, GUCY2D, PTGS2, FGF7, POMC, CDKN2A, COL9A2, EDN1, CPAMD8, POLG, KERA, DMD, CFB,
BUB1B, GFAP, ABHD16A, SLC16A12, COL4A4, GJB2, LMNA, LTBP3, OPTC, REN, WDR36, COL9A1, KDR, CAPN2, KEAP1, CNGA3, CTNNB1, PRPF31, SNCA, P3H2, RS1, ESR1, COL11A2, AXL, VCAM1,
INSR, FANCC, SRD5A3, SAG, DAG1, FGF8, GJB1, HSPA4, FLT1, COL4A3, COL8A2, BBS1, ERCC2, POMT2, LOX, FGF4, CCN2, COL4A2, COL9A3, ADAMTS10, HSPB2, LRAT, TGFBI, FGF16, FGF9,
FGF20, FGF17, ELP4, FGF18, FGF5, POMT1, PDE6A, FGF10, FGF6, FGF22, SPATA7, TLR4, SOX2, EPO, TIMP1, LTF, ADAMTS17, AGT, FGF3, BAX, PRCD, BMP4, GJD2, SPG7, ALDH18A1,
MERTK, IFNA1, GCG, CCL4, CP, RCVRN, EPHA2, CAPN5, HSPB3, NDP, CRYGA, TWNK, C3, FKTN, MMP3, TTR, KCNJ13, MAPK3, NR3C1, STAT3, ADAMTSL4, CSF3, LACRT, TSPAN12, KRT3,
CCL5, SIX3, CSF2, GLB1, ABHD5, ANAPC1, ATOH7, PPARGC1A, CCL11, FAR1, CHM, FRMD7, SLC25A4, YIPF7, MAB21L2, POMGNT1, CERKL, MYO7A, CLU, CNGB1, CRYBA2, LEP, TYR, BCOR, DNASE2B,
DCDC1, IL18, RDH5, ABHD6, ZNF469, CLRN1, DR1, ERCC3, MGAM, SERPINF1, ANGPT2, NEFL, MYC, TAC1, SPG11, OPTN, AIF1, GALE, XDH, TIMP3, GLRX, GSTM1, IFNA2, APOB, BBS10,
SI, KRT12, CCL3, ATP2A1, FXN, EYA1, CALM3, CLPB, NLRP3, ATM, G6PD, GMPPB, DCN, HSPB8, ELANE, NOS3, SLC2A4, MFRP, MAPT, VTN, ARR3, PHYH, FZD4, CASP1, LRP2,
PLG, AQP5, SRC, H6PD, VEGFC, ATP7B, HSP90AB1, ROM1, CALML3, SERPINE1, BBS7, NF1, SPAST, TFAP2A, TTC8, STRA6, CALML6, ZNF408, GNAT2, PDE6C, CNGA1, SOD2, CALML4, PPARA, ATP4A,
CALML5, CDH1, LCA5, ATP12A, LONP1, GLA, MYOT, HPGDS, BCL2L1, RP1L1, HSPA5, HSP90AA1, TRIM8, LAMA2, TMEM114, GBA2, MPO, MMP1, MFN2, EGFR, XYLT2, BBS2, GALM, OCLN, NRL,
APOA1, HTT, COL1A1, NOX4, ELOVL4, IARS2, VEGFD, TIMP2, ADIPOQ, GSK3B, ATG5, PTPRC, FKRP, LMX1B, SMAD2, BECN1, SLC33A1, CD34, BBS5, GJA5, PTEN, PAX2, ABCA1, GADD45G, CREB1,
HGF, GTF2H5, ACO1, CD68, WT1, SLC23A2, PEX11B, IMPG2, DPP4, SELE, LIM2, TGFB3, CD44, TMCO1, FOXO1, LUM, ACHE, TRAPPC11, INPPL1, OSCAR, IMPDH1, FAM161A, IQCB1, PEX5, CFTR,
TMEM70, MVK, CFI, ATF6, CYP3A4, GJB6, FOS, B2M, MTHFR, RBPMS, OAT, F2, RAI2, GJC2, SMAD3, TRNT1, GLRX2, SPRTN, PIK3C3, MPLKIP, ALMS1, CASR, SHH, BBS9, BBS12,
RHOA, LY86, BCHE, GDNF, ALDH3A2, OCA2, PIK3C2A, INPP5E, SLC38A8, SLC5A2, CEBPD, IL7, ZMPSTE24, CAPN1, GCNT2, NQO1, RECQL5, CTRB1, IL9, POLG2, SPARC, CYP4V2, CDH2, DHCR7, SLCO6A1,
MAB21L1, CASP9, GFER, FOXO3, HCCS, CASP8, CHMP4B, NFKBIA, F3, HLA-DRB1, HSPB6, AMY2A, AGER, DNTT, CA2, IL3, CYBB, CDH17, FSCN2, LGSN, CTRB2, CDHR1, BMP7, CDH23, ITGAM,
FMR1, PRKACB, CHRDL1, PECAM1, PHETA1, CAV1, SCO2, ARHGAP1, TLR2, FLNA, GNA11, LRP5, ZFYVE26, PRKACG, PRKACA, CCND1, DMWD, RECQL, PRL, BAG3, IRS1, NOD2, PRTN3, TRPM3, ATAD3A,
FASLG, DNM2, TEK, KCNJ10, GJC1, PRKCA, GLUL, PRDX6, CDC42, IFNB1, TYRP1, PCNA, TTPA, LOXHD1, LIPC, ICE2, PCSK9, PCDH15, TFAM, GPT2, CETP, NES, CBS, XPA, SIRT3,
RYR1, AGBL1, CISD2, RASA1, ALDH1A3, CXCL1, C4A, COL4A6, ITM2B, SLC2A2, VCAN, TMEM126A, PNPLA6, XBP1, ODF1, MYOD1, SLC16A8, TNFRSF10A, ZC3H11B, GNAQ, SIRT6, SERPINA1, HYDIN, RD3, UTRN,
PER2, CA14, CHD7, ZNF644, CA8, CA1, ZCCHC13, SIRT2, SOD3, HDAC9, LDLR, ATAD3C, DICER1, THBS1, CDKN1A, TRPV4, PDE6H, C2, ACO2, ANGPT1, H3-3B, INTS1, PARK7, ERCC1, PCARE,
H3C12, USH1C, GDF6, H3-4, ANXA5, OGG1, MITF, KNG1, NTF4, FBN2, BBS4, IFNA17, FN3K, IFNA13, IFNA21, FLNC, IFNA10, IFNA14, EP300, H3-5, H3C13, IFNA16, GRK1, AQP1, PLEK,
IFNA7, POU4F2, IFNA6, FNDC3B, IFNA8, IFNA5, IL1RN, PPIG, AFG3L2, MPL, CYP46A1, IFNA4, LMNB1, SELENOF, PINK1, PSEN1, ACE2, GPR143, USH1G, COL5A1, CA3, DSG1, TRPV1, SQSTM1, FBLN5,
PLEK2, GDAP1, ERN1, SYNJ1, IL15, JAK2, B3GALNT2, FGF13, CAST, SLC2A1, HSPB7, ADGRV1, PNPLA2, LCN1, CYP19A1, CCK, LZTR1, CTNND2, THPO, FOXP3, SOX3, ALDH3A1, TTN, DOLK, BANF1,
CA5B, KCNA3, HSPG2, SERAC1, SST, NMNAT1, BRCA1, MAP1LC3B, NXNL1, TGM2, MAPK8, HMX1, CXCL12, GPX4, NARF, HFE, CA13, SIX1, AIRE, CA6, EIF2AK3, ATG7, GJB3, ADRB2, TBL1X,
TRPM1, CDH5, KL, MIPEP, TFRC, RBFOX1, MUC5AC, REEP1, SCARB1, CD19, AKR1A1, VIP, GSN, EIF2AK2, ITPR1, DNA2, BIN1, PRPF8, OPN1LW, MSMO1, WHRN, IKBKG, CRY1, MOG, PTPN1,
NOS1, PARP1, BGLAP, DOCK9, PYCR1, RASGRF1, MTMR2, STT3A, ULK1, GCLC, PTCH1, SLC23A1, APPL1, AGRN, GSTP1, SPP1, XYLT1, VWF, DNMT1, TNFSF13B, APOC3, DNAJC19, MDM2, MYD88, MAOB,
IREB2, LOXL3, GLP1R, NPHS2, FBXL4, CHST6, CACNA1F, OTP, PTGS1, EFNA5, NID1, JAK1, TARDBP, RAX, LDB3, DHFR2, CACNA1A, RAB6A, EMD, KAT2B, ATXN2, IL22, DES, ERBB2, PRKN,
SMAD4, CALCR, A2M, CD80, TXNRD2, TIMM29, ERCC5, AMY1B, SACS, CD59, TIMM8A, STAT1, RAB8A, ABHD4, RIC1, HTRA1, NTRK1, PRNP, NOS2, DHCR24, TBP, BLM, PBK, VCP, AMY2B,
CD55, ATXN7, SELENON, MSTN, FIG4, B4GALT7, TGFBR1, MGLL, PRPF6, THY1, TOR1AIP1, TERT, DNM1L, MB, CA5A, LAMP1, NFE2, PCMTD1, PTGFR, HSPA8, ZEB1, GOLPH3, POLR3A, DHFR, CTSS,
HSPB9, CD86, PDE6G, IGF1R, CREBBP, CXCL9, VIM, TXNIP, CA7, BMP2, CAPN3, GLO1, LEMD2, SEC24B, DNMBP, FLT4, PSIP1, COL8A1, CHCHD4, HLA-B, IL33, DNAJB1, COQ2, NPHS1, ANXA1,
VCL, SEC23B, CD40, CYP7A1, RDH11, TNFSF11, HMGB1, KLF4, HAMP, CD200, RPS6KB1, GJA4, G6PC3, G6PC2, TPO, DGUOK, HSD17B4, CXCR4, TNFRSF1A, ACTA1, VPS13B, RARB, BRAF, REPS2, YME1L1,
TENM3, VDAC1, PIGY, RBFOX3, TCHP, GUCA1B, B3GAT3, CYP7B1, BACE1, NPHP1, WDPCP, RAB5A, ITGB1, NKRF, RABIF, TLR3, SEC23A, CST3, XRCC6, FOXO4, CS, ARSL, MT1E, POU5F1, CACNA1E,
BMP8A, TXN2, IGFBP3, HEYL, SNRNP200, EGR1, TGFA, MSRB1, GSTM3, ASPM, TXNRD1, HSPA9, NR1D1, BIVM-ERCC5, LAMP2, LPL, B3GALT6, NR3C2, SYP, LY96, KCNV2, IGFBP2, GSTO2, PKM, PDGFB,
LTA, AQP6, PSEN2, ROCK1, GCM2, EFEMP1, UNC45B, COQ8A, CRY2, CCR2, FEN1, SP1, GABARAPL1, CCR5, GORAB, BGN, VAX2, SURF1, ZFYVE27, TPMT, JAG1, NIPA1, CCDC102A, ERCC4, PEX6,
HBA1, IFT140, ESR2, COG4, DUOX1, CTLA4, OPN1SW, GALK2, MAP3K5, TFEB, GABARAPL2, MAOA, IKBKB, HNRNPH2, ATG12, TNNT3, RUNX2, CLOCK, PRDX1, SGCG, SOX10, EIF2B2, UCP2, MTM1, XPR1,
PIKFYVE, CX3CR1, SLC6A8, DDIT3, SNAI1, VLDLR, DPM1, NOTCH2NLC, SCN4A, TSLP, PRPF3, NCAM1, KAT2A, CDKN1B, MPDZ, SLC1A3, IDO1, FGF1, LGALS4, PON1, CX3CL1, GCLM, FAM111A, GCK, TG,
NYX, AP5Z1, PHGDH, CABP4, GABRR1, TMEM98, C4B, SLC4A7, CIB2, PRKDC, IGF2, ENO2, BUB3, DDHD2, CA12, FCGRT, PAX3, HBA2, DTHD1, LTBP1, PRKCB, FLVCR1, TERF1, BSCL2, CA4,
LENEP, LEPR, POMGNT2, ENG, NSDHL, FGFR2, ALDH7A1, IAPP, PI4K2A, DPM2, HSP90B1, HPRT1, CYP2D6, CDKN2B, EZR, CUL3, MBTPS2, SOX9, DLG4, ATF4, TMEM11, NBPF11, CNDP1, PYCR2, SLC40A1,
PLP1, APOA4, EPB41, CFHR1, LGR4, CALB1, CD36, APEX1, IMMP1L, JAM3, ATPAF2, SCARB2, MBP, C9orf72, BMP8B, CD40LG, PLEKHA7, GC, XRCC1, PEX11G, CRYZ, DYSF, RXYLT1, SMAD7, NPAS2,
OPN1MW, AQP2, TBK1, ADH1A, FUS, RP9, PDZD7, CAPN10, COL1A2, DPM3, ACKR1, SCIN, PDGFRB, GSTM5, FA2H, CHEK2, NOTCH2NLA, SELP, H2BC21, CFD, IL4R, TSPAN10, LHX2, MMUT, SEC13,
MYH2, GNAT1, BCS1L, NEIL1, TP53BP1, BRCA2, MECP2, SMARCA4, PEX16, FGF21, OFD1, PLEC, KIT, GATA4, GHRL, DSG4, FTO, MYH10, BCO2, MAPK14, CDK4, GATA3, TKT, DNAJB6, IFT172,
FDXR, PNLIP, AQP7, GMDS, ANKRD26, SELENOI, TNNT2, SLC4A3, MSTO1, RRM2B, RAB11A, HLA-A, CTSB, SNX14, NCF1, DPAGT1, ENO1, ALDH1A1, MPDU1, IL1R1, WDR45, NPC2, GPHRB, CCL17, ANG,
MTR, NPC1, TRPM6, MFN1, ZNF526, TH, NTF3, CLN3, NCOA6, HNRNPH1, PEX10, S100B, HSPD1, TBX1, DHDDS, SLC24A1, TGFBR2, HSF5, CANX, CACNA2D4, CD28, FIS1, ALK, SALL1, DKC1,
PEPD, DIAPH1, PCYT2, POSTN, ZFPM1, ADRA1A, IDO2, AFF2, POTEF, PORCN, RAB2A, CTCF, WNT7B, MAP2K1, AVP, AQP3, FLG2, DUOX2, CAV2, TSC2, RNPC3, OVOL2, EPHA1, KIF1A, EGFLAM,
RARA, REL, SERPING1, CFL1, MMP8, EYA2, NOG, HSPA1B, NEUROD1, LEMD3, NPHP4, ENTPD2, HJV, ANK2, EIF1AX, MRTFA, PDGFC, AHR, PMM2, TRPA1, LPCAT4, AFP, ENPP2, ITGAX, VAC14,
SREBF1, SLC20A2, PROX1, LRP6, DROSHA, HP, ACAN, RAD50, GNRH1, INPP4A, IDH3B, CLDN1, CDKL5, SERPINC1, SCAPER, CTSA, XIAP, SPTLC1, SIRT7, DYNC1H1, SLC45A2, NUP188, CTSD, PRDX3, DHX38,
IL2RG, EDN3, TRIM21, CEP78, PYGM, ABCG2, PISD, IFIH1, MME, LYST, NEIL2, HRAS, ATP7A, PARL, TFR2, CD274, PSPH, CALR, NGFR, MUSK, TRPM8, TK2, PTK2, SRY, DDOST,
METTL3, CTSL, FDFT1, MAPK1, COCH, CYP2E1, GRM6, CDK2, ATG3, APAF1, SAA1, ZIC2, APOA2, NTRK2, CACNA1S, AR, KCNQ1, SMARCB1, HBB, PEX11A, CLDN7, ARL6IP1, SLC9A3, RNASEH2C, HSFY1,
SHISA6, LNX1, PNPLA1, GLRX5, PTGDS, PVALB, CFL2, LAMA1, RNASEH2B, BBIP1, BCL6, BCO1, ABCG8, CCL20, MYCN, SAA2, ADAM10, RGN, FLG, TRIM69, GH2, PAX7, SLC11A2, CYP1A2, TOMM20,
FURIN, OGA, NACC1, JAK3, TKTL2, CLDN5, MYOG, CIAO3, PDSS1, POLR3B, RB1, RGR, MMP12, CUBN, SEMA3A, SLC24A5, SEC24D, PTPN11, FCGR3B, MSRA, IRF3, POLD1, H2AX, DDHD1, HDAC1,
DNAJC24, ATXN10, ALDH4A1, TIMM22, ATXN3, CELF2, FST, STUB1, ACTN4, HMCN1, GAS7, H2AC20, CD46, H2AC18, AKR1B10, CD163, TKTL1, TRIM31, GJC3, ARG1, ABCG5, FGFR1, RARS1, PDSS2, CYBA,
PRPF4, GHR, C5, NOTCH3, CYP2C9, PSMC3, CTRL, RDX, TBCE, YAP1, SUCLG1, LAMB2, APOD, BTK, PLA2G6, STOM, SLC4A1, CD63, ATL1, TTLL5, TNFRSF25, SYNE1, EDNRB, MIF, DGCR8,
BCL2L11, TUG1, ITIH4, SLC4A8, HDAC3, PLA2G15, ELAVL1, ARF1, TRAF6, SBF2, MCOLN1, EIF2B5, GPR161, CXCL11, GAD2, TUBB3, IMMT, HNF1A, RYR2, ADAR, SFRP1, TTLL10, RPTOR, HRK, ARSG,
FRMD6, TLR9, TGM1, ATXN1, NOX1, FCGR3A, ANGPTL4, FKBP1A, IL2RA, ALG1, CREM, PABPN1, BMP3, PIP5K1C, RELN, GH1, KIF11, APTX, SOCS3, SSBP1, BSG, AFAP1, ADAMTS9, SLC16A5, SERPINA4,
ADAMTS18, UQCRC2, CD2AP, HPX, GSTM2, IL5RA, FOXD3, CYLC1, CEL, RNASEH2A, AIFM1, ETFDH, HYOU1, SLC16A2, MFF, IRAK1, TLCD5, WNT10A, REEP6, LSM2, KCNAB1, PDE4A, PI3, NANOG, GLI3,
INF2, AP4E1, MBTPS1, SLC39A5, CACNA1C, PPARD, ITPR3, KIF5A, DARS2, SDHA, GEMIN4, EYA3, P4HA2, CTH, RETN, TRPC6, RB1CC1, SDCCAG8, SERPINF2, MSN, SLC16A9, GJB4, SMN1, CAPN15, SUOX,
ALDH16A1, COL17A1, MRAP, SDHB, DKK1, NOTCH1, PGR, ITGB2, GNPTAB, TSC22D3, ALG3, COL6A1, TRIM32, CLPP, CHAT, TNFAIP3, LAMC1, CDK1, SYK, HDAC2, EIF2S1, AGTR1, PROM1, SLC4A5, RELA,
SAMHD1, PRDX2, SOX11, EXO1, CGAS, ABHD3, GNB3, PRKAB2, CSH1, TNFRSF11B, ALG8, OCM, COMT, TCF4, TOR1A, FAAH, RETNLB, KIF1C, COMMD3-BMI1, LOC102723407, IL31, SREBF2, PIK3R4, MMP13, OSBP,
GATA1, RAD51, HBEGF, GNAS, BMP6, FMO5, ROCK2, ADA, NFIX, IL11, SDHC, ABL1, ERLIN2, SPTAN1, TUBB, RDH8, AHI1, MMACHC, PEX26, GFPT1, GAN, TMPRSS2, CD5, KCNQ5, IL17F,
MED27, NAMPT, MEIS2, DST, ACOX1, MYH7, SLC5A1, IMPG1, MET, IL6R, UCP1, CYP51A1, ATG14, SUCLA2, SIGMAR1, WIPI1, ABCC8, HNF4A, SLC25A6, VAX1, MICU1, ARNT, SPG21, KLK3, TSHR,
SCO1, ANK1, LIPE, GSDMD, RET, ZBTB20, ZNF513, ABCG1, PYGL, SCN5A, ITGB4, MMP10, GATM, COL6A3, DRD2, SLC52A1, REEP2, KLKB1, RUNX1, COL3A1, KRAS, TYK2, KITLG, COX6B1, PTCH2,
GNE, TGFBR3, SLC6A3, TBC1D3K, MYO5A, DACT1, IDUA, TMTC1, GSTA1, RAD51B, RORB, PRDM5, AGO2, CCL7, CSH2, RNMT, PEX5L, CNTLN, MCAT, KRT14, AGFG1, GDF15, SPARCL1, STK11, OMA1,
ABCA12, ALDH2, LGALS3, TRIM44, LCN2, CCL26, LYVE1, DNAJC3, MMP7, BMI1, DUSP1, RPGRIP1L, MPV17, ATOX1, RXRA, CA9, MSRB2, CHEK1, CEBPA, CDK5, AQP11, FAM111B, CAV3, FAS, XRCC5,
SLC2A3, MMP14, SGCA, MEF2A, TLR7, HTRA2, GALC, ILK, CHML, F7, SLC7A14, SELENOM, CYP26A1, FBLN2, ZNF44, ZNF436, IDH1, SMCHD1, MC1R, ABCB4, PLCE1, TLN2, EFNB2, RTN2, MAP1LC3A,
TUBA1A, HESX1, LOXL2, SRSF1, PMPCA, LTBP4, TIMM13, AGBL5, GSTO1, RAC1, DNMT3A, LIF, CHKB, ACP6, GZMM, FOXC2, NOTCH2, KLHL7, RP1, E2F1, SLC16A6, AP1S1, MAFG, NT5E, IRS2,
CASP2, SMARCA2, SH2B3, PDGFRA, FOXL2, SLC2A5, TOPORS, EPAS1, SYNJ2, SETX, AANAT, EGR2, COQ6, HIPK3, VPS4A, ATG16L1, MEF2C, PYCR3, PDE5A, SNAI2, NPY, ATAD3B, SLC6A6, CD9, PEX12,
HLA-DQA1, ISL1, MAFB, SRXN1, ZNF629, LMNB2, PXN, NPC1L1, CD38, NRAS, ZNF501, CXCL13, EFNB1, CXCR3, SYNC, EFHC2, SDC1, ADAMTSL1, FAR2, CCR3, ANK3, ZNF763, PHC3, AKT2, COX4I1,
ZNF599, SHOC2, CDK5RAP2, APLP2, ZPR1, NLRC4, NOP56, EYA4, ZEB2, FGF23, CRPPA, HNRNPA1, CC2D2A, GLI1, FLAD1, ALG6, AQP12B, RABGAP1, EFEMP2, ZNF569, SLC15A1, PSMB8, HLA-DQB1, MAFK, SMN2,
CYLC2, SYNM, COL5A2, GJB5, POLR2A, SC5D, MUC1, NPLOC4, AHSG, CRYGN, MDM4, ASB10, AP4B1, PRF1, TIMM50, TSFM, PEX13, SLC16A10, STARD3, KRT86, PCNT, RIMS1, RBM8A, SCG3, IFT27,
SNCG, TMSB4X, ATP6V0A2, GHRH, PTX3, FRZB, BNIP3, HSD11B2, MPP4, ATF3, PTPRB, EEA1, ITGAL, POLI, ZNF181, CDK6, PRIMPOL, CD81, ACAD9, DOLPP1, KCNMA1, CLN8, CDIPT, YY1, AURKA,
EIF2B1, ABCB11, SLC1A2, ORM1, CLTCL1, B4GAT1, TUBB4A, FMOD, CLUL1, MAPKAPK2, DSP, UCHL1, SIRT5, NR1H4, PANK2, TP53INP1, NRXN1, PPIAL4F, RPS19, FAH, ERVW-1, ATXN3L, RGS6, FTH1, CAPNS1,
SELENOT, GNB1, TRPV2, POMK, NELFCD, PYROXD1, LRRK2, SLC52A2, AP4S1, GUSB, IL16, ANO5, EDNRA, EZH2, TCF7L2, CYP39A1, GOLGA8B, MGP, CYP4F22, CCL21, UBIAD1, INPP5J, RHEB, GRIN2A, ARL13B,
CERS3, GRN, C1S, SOX1, AACS, CASP7, AQP12A, NFATC1, PMVK, ATG13, GDF11
